Organism: Caenorhabditis elegans
Source: WormEnrichr library GO Biological Process 2018
Set type: genes annotated to a Gene Ontology biological process

Genes (46):
- arl-13 (ADP-ribosylation factor-like protein 13B)
- arl-3 (ADP-ribosylation factor-like protein 3)
- arl-6 (ADP-ribosylation factor-like protein 6)
- bbs-8 (Tetratricopeptide repeat protein 8)
- C18B2.5 (G domain-containing protein)
- che-10 (Rootletin)
- che-11 (WD_REPEATS_REGION domain-containing protein)
- che-13 (Intraflagellar transport protein che-13)
- che-2 (WD_REPEATS_REGION domain-containing protein)
- che-3 (Cytoplasmic dynein 2 heavy chain 1)
- daf-10 (Intraflagellar transport protein 122 homolog)
- daf-11 (Receptor-type guanylate cyclase daf-11;guanylate cyclase)
- dlc-1 (Dynein light chain 1, cytoplasmic)
- dlc-2 (putative dynein light chain 2, cytoplasmic)
- dlc-3 (Dynein light chain)
- dlc-4 (Dynein light chain)
- dlc-5 (Dynein light chain)
- dyf-1 (Tetratricopeptide repeat protein 30 homolog)
- dyf-11 (TRAF3-interacting protein 1)
- dyf-2 (WD repeat-containing protein dyf-2)
- dyf-3 (Clusterin-associated protein 1 homolog)
- dyf-5 (Serine/threonine-protein kinase dyf-5)
- dyf-6 (Intraflagellar transport protein 46 homolog)
- F09G8.5 (leucine-rich repeat domain-containing protein)
- F52B5.2 (Protein kinase domain-containing protein)
- famh-161 (Protein fam-161)
- hyls-1 (Centriolar and ciliogenesis-associated protein hyls-1;Hydrolethalus syndrome protein 1 homolog)
- ift-20 (Intraflagellar transport protein 20 homolog)
- ift-74 (Intraflagellar transport protein 74 homolog)
- ift-81 (Intraflagellar transport protein 81 homolog)
- ifta-1 (Anaphase-promoting complex subunit 4-like WD40 domain-containing protein)
- jbts-14 (Transmembrane protein 237 homolog)
- klp-20 (Kinesin-like protein klp-20)
- mks-5 (Protein fantom)
- odr-3 (Guanine nucleotide-binding protein alpha-17 subunit)
- osm-1 (Intraflagellar transport protein osm-1)
- osm-12 (BBSome complex member bbs-7)
- osm-3 (Osmotic avoidance abnormal protein 3)
- osm-5 (Intraflagellar transport protein 88 homolog)
- osm-6 (Intraflagellar transport protein 52 C-terminal domain-containing protein)
- ptp-8 (TYR_PHOSPHATASE_2 domain-containing protein)
- rilp-1 (RILP-like protein 1)
- unc-101 (AP-1 complex subunit mu-1-I;MHD domain-containing protein)
- unc-119 (Protein unc-119)
- unc-59 (Septin)
- unc-61 (Septin;Septin-type G domain-containing protein)

Set: cilium organization (GO:0044782)
